Organism: Homo sapiens
Source: DisGeNET, all sources
Class: Neoplastic Process

Score 0.3 or more (4):
CDK4 CDK6 CDKN2A PPM1D

Score below 0.1, mostly text-mined (4):
- TP53 (tumor protein p53)
- PDGFRA (platelet derived growth factor receptor alpha)
- CHPT1 (choline phosphotransferase 1)
- DHDDS (dehydrodolichyl diphosphate synthase subunit)

Disease: Brain Stem Neoplasms
UMLS: C0677866
